Organism: Mus musculus
Source: miEAA, miRWalk GO mature

microRNAs (16):
- mmu-miR-136-5p
- mmu-miR-15a-5p
- mmu-miR-17-5p
- mmu-miR-181a-5p
- mmu-miR-199a-3p
- mmu-miR-19b-3p
- mmu-miR-200a-3p
- mmu-miR-223-3p
- mmu-miR-26a-5p
- mmu-miR-30e-5p
- mmu-miR-324-3p
- mmu-miR-340-5p
- mmu-miR-34b-5p
- mmu-miR-425-5p
- mmu-miR-758-3p
- mmu-miR-9-5p

microRNA set: GO0030902 hindbrain development
